# DG(20:3(5Z,8Z,11Z)/20:1(11Z)/0:0)

Organism: Homo sapiens
Source: Harmonizome dataset HMDB Metabolites of Enzymes
Set type: metabolite
Association: protein-metabolite associations by manual literature curation
Measurement: association by literature curation

Genes (120):
AGK AKAP13 ARAF ARHGAP29 ARHGAP45 ARHGEF2 ARHGEF28 AWAT1 AWAT2 BRAF CDC42BPA CDC42BPB CDC42BPG CDIPT CDS1 CDS2 CEL CHN1 CHN2 CHPT1 CIT DAGLA DAGLB DEF8 DGAT1
DGAT2 DGAT2L6 DGKA DGKB DGKD DGKE DGKG DGKH DGKI DGKK DGKQ DGKZ GAL3ST1 GMIP KSR1 KSR2 LIPC LIPE LIPF LIPG LPL MOGAT1 MOGAT2 MOGAT3 MYO9A
MYO9B PCYT1A PDZD8 PGS1 PITPNM1 PLCB1 PLCB2 PLCB3 PLCB4 PLCD1 PLCD3 PLCD4 PLCE1 PLCG1 PLCG2 PLCH1 PLCH2 PLCZ1 PLEKHM1 PLEKHM1P1 PLEKHM3 PLPP1 PLPP2 PLPP3 PNLIP
PNLIPRP1 PNLIPRP2 PNLIPRP3 PNPLA2 PNPLA3 PNPLA4 PRKCA PRKCB PRKCD PRKCE PRKCG PRKCH PRKCI PRKCQ PRKCZ PRKD1 PRKD2 PRKD3 RACGAP1 RAF1 RAPGEF2 RASGRP1 RASGRP2 RASGRP3 RASGRP4
RASSF1 RASSF5 ROCK1 ROCK2 SGMS1 SGMS2 SNTG1 STAC STAC2 STAC3 TNS2 TRPC3 TRPC6 TRPC7 UNC13A UNC13B UNC13C VAV1 VAV2 VAV3

Link: http://www.hmdb.ca/metabolites/HMDB07456
